# PMC9314400-41467 2022 31950 MOESM12 ESM.xlsx-C5FB non-DM DEGs-Unnamed 0 DMPK

Organism: Homo sapiens
Source: Enrichr library Rummagene kinases
Set type: gene sets mined from supplementary tables of open-access papers
Resource: https://rummagene.com/

Genes (418):
PPP1R15B TUBA1A RND3 ZFAND5 CD248 MICOS10-NBL1 NFYB VLDLR PENK DUSP1 FOSL2 TNFRSF12A GOLIM4 LRP1 JUNB ADM PHLDB1 IL1R1 PXDC1 TFPI NAMPT CCL2 CDA CSRNP1 INHBA
CPE RGS3 CD79B TNFSF10 TXNIP SHOX2 HSD11B1 SIX1 CRISPLD2 SLPI MCL1 CXXC5 LGALS3 RTL8C DDX21 MLF1 NR4A1 ERRFI1 TNXA ASPN TYMP NOVA1 TRIM47 PGRMC1 HMCN2
SOD2 ACKR3 SRPX B3GLCT NPR3 CLU CEBPD ZBTB7A TSHZ2 NEXN MEOX1 COL15A1 SERPING1 SLC29A1 ACTA2 TNNT3 RGCC NACA FXYD5 BEX4 FKBP5 ADAMTS1 TSPO PLAUR CREB5
SOCS3 NBL1 CAVIN2 SERPINE2 PSAP S100A10 FOXO1 KLF6 PLXDC1 BGN GABARAPL1 HSPA1B PNRC1 RBM3 CYCS GAS7 COPRS DNAJB4 S100A13 AOPEP FAU TMEM176A PFDN5 SOD3 APOD
SPOCK1 DNAJA1 PER1 LRP6 EMP1 TOPORS THBS1 MAFF MMP3 HBD SERPINF1 S100A6 RASD1 NOP53 IER2 IGFBP5 SIRAL2 PTGES TRIB1 HSP90AA4P CXCL12 UBC VAPA KLF10 FGFR1
DLX5 IRF2BP2 CPM THBS2 UBA52 TIPARP ELN SRSF7 FBN1 DDB2 NPNT CITED2 LOXL1 PHLDA1 FST ELOC HES1 EMP2 TSC22D3 LAMC1 SAT1 CTSH ITM2A TNXB ALDH1A3
NFIX PLA2G2A SPARC HSPG2 SLC2A3 EGR1 TGFB1 FXYD6 EIF5 SPRY2 ZBTB16 SLITRK4 GBP2 SERPINE1 BMPER OLFML2A HEXIM1 TSKU RHOU IGF1 ARID5B CAB39L PPP1R14A PLPP3 NRIP1
IFITM3 FGF7 MFGE8 PDK4 IER5L ADAMTS4 F2R ZFP36L2 COL14A1 THBS4 CILP NR1D2 PEMT ATP6V0D1 VCAN LTBP2 SASH1 PTGS2 PDGFRB GSTM5 COL5A3 CST3 ZCCHC24 CHST7 EGR2
INTS6 PDLIM3 SMARCA1 SMOC2 IGFBP7 CCN2 PHLDA3 SMAD9 NFKBIA SBDS IGFBP3 PPDPF TOMM7 EZR PPP1R15A ATP2B1 LOX MT1X LAMA2 ZFP36 GPRC5A CSRP2 KLF9 CDKN1A PTPRS
TXN FAM133A COMP BTG2 TMEM176B HEY1 COL4A2 NUDT4 WEE1 CSRP1 CD9 SELENOP GBP3 JDP2 SSR3 ECRG4 PRSS12 MYLK MXRA7 RTL8B GEM ARHGDIB KANK2 HBA1 HNRNPA0
GADD45B MYADM AKIRIN1 BEX3 H3-3A TUBB EFEMP1 CCNG2 TSC22D1 CYP4B1 PPP1CB MPG PLXDC2 PIM1 UBALD2 BCL6 DNAJB1 XBP1 GLT8D2 TGM2 KLF4 TPST1 ADGRL3 C1QTNF7 PER2
FOS MFAP5 COL1A1 APP CES1P1 F3 FTH1 PCLO TLE4 SIX2 TPM2 FILIP1L FOSB SERTAD1 HBA2 EPHX1 ID3 DKK3 SIGIRR ITGBL1 COL6A1 ISLR AHNAK CCN1 GPX4
RNF13 CES1 TSPAN8 TRA2B MT2A PGF MAP1A ANGPTL1 VAMP2 FLCN TMEM100 GPX3 HBB JUND PERP BASP1 PDZRN4 ZC3H12A RTL8A MYH11 SERTAD4 PTGDS BMP4 RHOB ARRDC3
S100A4 AMD1 CAVIN3 GADD45A ID2 CFD ITPKC COL3A1 FBLN1 UGCG ACTB CCDC71L SCARA5 EMP3 SCN7A GATD3 TPPP3 LRRC32 PI16 CYTL1 SPOCK3 GAS1 CAT DDX5 IER5
SPTAN1 RARRES2 VMP1 BZW1 HTRA3 FAM133B SRD5A2 IER3 MAP1LC3B NFIL3 SLC19A2 OSR2 MAFB ZFP36L1 PLP2 EEF1D AMOTL2 MYOC CRLF1 MAP1LC3B2 SYNPO2 PRRX1 SFRP1 GSTM1 MFAP4
HSP90AA1 NFKBIZ COL6A3 CTHRC1 CRIP1 GALNT15 GSN GABARAPL3 CALD1 TSC22D2 PAMR1 BTG3 DHRS3 COL4A1 SLC2A14 SAV1 HAS2 KLF2 SOX4 CMKLR1 G0S2 UAP1 RGS5 AHNAK2 H3-5
GLUL HSPB6 S100A16 GSTM3 FXYD6P3 ATF3 LGI4 SFRP4 IFITM2 IRF1 GBP1 PRRX2 EDIL3 PRCP MAP4K4 CFH CEBPB PTN

Study: PMC9314400
